Gene list: ARID5A
Organism: Mus musculus
Source: Enrichr library JASPAR PWM Mouse 2025
Set type: genes with a predicted binding motif of a transcription factor near the promoter
Resource: https://jaspar.elixir.no/

Genes (1469):
Rgs18, Bcl2l12, ZNF274, Ubl4a, Dnaaf10, Irag2, Ankfn1, Trim44, Lmcd1, Dram2, Tmprss11a, Rnf19a, Vma21, Zbtb33, Mns1, Psma7, Cd226, Col15a1, Smim10l3, Ern2, Wdr46, Kifap3, Fndc7, Tas2r146-ps1, Lgmn,
Fsip2, Npsr1, Crebzf, Ttc6, Zbtb8a, DEFB113, Or1s2, Rab39b, Or6c3, Fktn, Or2a25, Tmem45a, Cdh18, Cylc1, Fancd2, Larp4, Pkd2l2, Orm2, Pfkfb4, Ltf, ZNF561, Ccdc181, Adgrg2, Liat1, Odam,
Engase, Gpr37, Or6c70, Htatsf1, OR7E24, Or51f1, Nme8, Nipal4, Ptprq, Xirp2, Hspe1, Lin37, Ddi2, Abo, Pclaf, Zwint, Sufu, Or4k1, BTN3A1, Or8d2, Rfc4, OR5AC2, Srp54a, Rsbn1, GTF2H2C,
Acmsd, Hagh, Acot6, Gbgt1, Hrnr, Pkia, Or5b12, Ddx3y, Dand5, Fbxo34, Nphp1, Drd3, Mrps17, Dspp, Tpst1, Cnpy2, Ankrd49, Med7, Wdr7, Bcl11b, PRR23B, Rnf13, Dthd1, Dlx3, Or10a3,
Cks1b, Capza1, Dab2, Slc22a14, P3r3urf, Ugt3a2, Mgat4c, Grin3b, Smim10l1, Lrrc19, Klhdc10, Avil, Otor, Epgn, C1qtnf5, Otoa, Mms22l, Cryz, Npl, Tmprss11d, Smim9, Atp13a2, Robo1, Galnt15, Or8k1,
Entpd4, Trim52, Mrps14, Or10q1, Polr1a, Cd53, Arhgef6, OR2AP1, Rp9, Slc9b1, Ube2z, Pgp, Uqcrb, Cacna1f, Ccm2l, Tent5d, Catsperb, Peli2, Cd300lf, Or52r1, Or6b3, Nrip2, Cylc2, Mib1, Kbtbd7,
Paqr6, Tsc22d4, Sprr3, Chaf1b, SLC60A2, Bmp15, Pde6h, Clec9a, Srpx2, Ranbp6, Pcdha2, Ythdf3, Gcc2, Prm2, Tusc3, Tbpl2, Aloxe3, Fbxw10, Arhgef7, Or2t35, ZNF892, Mtrf1, Nhlh2, Alyref, Cops2,
Tbcel, Coq6, Wdr49, Fhl5, Gnpnat1, Atp6ap2, TAS2R14, Or5as1, Aldh1b1, Cwc22, Or52a5, RNASET2, Sptlc1, Lrrc57, Xdh, Ccdc88a, Hnrnpm, Bcl2l2, Defa6, Xrra1, Rabggta, Map9, Rarb, Or51g2, Sel1l2,
Prl, Macc1, Hoxb2, Tfap2d, Cdc14a, Gsn, SPIN2B, Rpusd2, SLCO1A2, Baz2a, Ms4a3, Tnrc6a, Pasd1, Vps39, H2BW1, Ccdc172, OR4F29, Fshb, Aunip, Aadacl2, F13b, Or2b11, Clec16a, Or10d3, Haus2,
Mfap1a, Eme1, MAGEC3, Mrpl9, Or2w1, Klhl6, Or10x1, Abi3bp, Gdpd4, Spry1, Myoc, Gtf2e2, Lrfn3, Rdx, Phf24, Popdc3, TAS2R3, PRAMEF7, Asdurf, Slc39a12, Or13a1, Mff, Rtp1, Polr3e, Metap2,
Adhfe1, VN1R5, H2bc15, Ace2, Shisa2, Clec12a, C1qtnf7, Pkd1l1, Omd, Chchd4, Stk31, Gemin8, Bmx, Pcdhgb5, OR5T3, CTAG1B, Resf1, Xkr9, Dmd, Kidins220, Fhip1a, Ankrd40, Tdrd9, Tshb, DYNLT2,
Lurap1l, Senp2, CYP3A5, Chga, Apol7a, Pabpc5, Heph, Or5d14, Spag5, Gemin2, H13, Tmem212, Lnx1, Rhag, Sft2d1, Cmtr2, Morn4, Supt3, Cdh19, Or1b1, Srrt, Ndst3, Col4a5, Palld, Or4n5,
Cradd, Trp53rkb, Rnf128, Lpl, Myo1e, Sack1f, Lipi, Obp2b, Or9a4, Chmp4c, Upb1, Cldn17, APOBEC3H, Prorp, SLCO1B1, Trim58, Mageb6-ps, ARL17B, Ubap1, Oprk1, Dtd2, Gpr141, Matcap2, Clec2d, Rpe65,
Lrriq4, Or10g9, Ahrr, Alas2, Frrs1, Mgat5, Zfp143, Smim34, Crisp3, OR10H3, Serpinb2, Fbxw20, Mageb2, Ndufaf4, Ugt1a7c, Mybl1, Tpo, Eif4g3, Pcbp2, Nup54, Mcmdc2, Ap1b1, Or56a3, Sirt4, DNAH7,
Or52p1, TCL1B, Kansl1, Spag17, Meiob, Elovl6, OR13H1, Golph3, OR2T7, Timmdc1, Krt33a, Adam7, Cib3, Slain1, Or4l1, KRTAP4-3, Or52m1, Arpc2, Or6c65, Ripk2, Mepe, Taf6l, KIAA0408, Mapre2, Efna1,
Erh, Aadac, SLC22A9, Acvr1b, Abca6, Zpld1, Fundc2, Scn2a, Prr27, Aoc1, KIAA2012, Fam237b, Hao2, Csgalnact2, Ppp1r42, Slc1a3, Cbr4, Ect2, OR51T1, Taar9, Pgr, OR4C16, Fam178b, Dlgap1, Serpinb8,
Or8b12, Eno1, Eprs1, Ing5, Arhgap15, Fabp2, Samd3, Usp9y, Anxa1, Adgb, Cnga3, OR5L1, Slc39a10, Tas2r139, Zfyve27, Actr3b, Slc25a43, Or2a14, Dpep2nb, Camk4, Or56b1, Spg21, Asxl2, Zkscan7, Or5an1,
Polk, Htr1a, Ifi211, Tceal6, Cpeb4, Ten1, Pias1, Abcb5, OR5B2, Dctn5, Ppp1r1c, Dipk1c, Ptcd3, Utp23, Kcnh7, Smim40, Drgx, Pcdhb14, SERF1A, Ncapd2, OR14C36, Pdgfrl, Kbtbd12, Tc2n, Pm20d1,
Ercc5, SFTPA2, Pcdhga1, Apex2, Trim55, Spam1, Usp51, Tmem207, Cdh12, Myh1, Anks4b, Slc27a2, Or9k2, Or10a4, Or10a2, Or8b3, Plin2, Ctso, Kif18a, Potefam1, ZNF282, Dsg2, Or6c74, Whamm, Or52b4,
Tssk4, Has2, Cstl1, Fam107b, Uchl3, Kptn, Csmd3, Upk3bl, Efcab7, Tmprss11f, Lyve1, Sec16b, Cbx1, Crybb2, Scoc, OR11A1, Tmem17, Tmem62, Bhmt, Olr1, Rftn2, REG1B, Kbtbd6, Fpr1, Nt5c3,
Mtcl3, Trim43b, Cdh15, Depdc5, Tmem52b, Tm9sf4, Edem2, Hsd3b1, Serpinb6a, Tnip3, Dus4l, Bcl2l14, Kcne4, Galnt5, Poglut2, Aqp4, SLFN12L, Ddx27, Ubxn11, Efcab5, Gripap1, Or52n4, Tnfrsf21, Mpc1l, Smarcad1,
Vwa3b, Ppwd1, Metap1, OR5P2, Dennd3, Dnajb13, Or1j1, Btbd16, Thoc2, Wdr35, Tmprss11e, Cfap276, Nono, Lipf, Cnga2, Ints4, OR4X2, Il21, Gpr22, Ugt2a1, Pirt, Hdac9, Rplp2, Arhgef33, Sema3a,
Pcdha12, Lrp10, Gpr34, Msr1, Tgm5, Krt20, Cyp2r1, Nampt, Xcl1, Dnai7, Slc44a1, Strit1, ZNF429, Gk5, Cenpk, Pgbd5, Cxcl13, Nubp2, Mageb5, Opalin, Klkb1, Garin1a, Skic3, Tsnaxip1, Runx2,
Il1r1, Gng11, Dpy19l2, Efcab14, ZNF383, Or4b1, OR14A2, Ccdc8, Or5al1, TAS2R60, Slc18b1, OR4C6, Brms1l, Or2f2, OR51V1, Rhou, Cldn16, Msantd5, Tfap2b, OR7G1, Tchh, Adck2, Mrnip, Tmem167, Dlgap2,
Mrpl45, Ccdc15, Cd84, Ckm, Or4d10, Il10, Chordc1, OR5M1, OR4C45, Hemgn, Prss58, ZNF35, Ldah, Plpp3, Mboat2, SERPINB3, Kcnmb3, B3galt2, Catspere1, Psma8, Dytn, Gfral, Gsdmc, Ovgp1, Birc2,
Atoh7, Plscr1, Csn1s1, Wwp1, Tes, Ankef1, Alpk3, Dcaf1, CYP4F12, ZNF724, Smim20, Serpinb9, Sarnp, Astn1, Fabp6, Eef2k, Or56a4, Hmgxb4, Cog5, Urb1, Pcdhb15, Acox2, Cnot7, Or1m1, Rps23,
FAM9B, Neurod6, OR5P3, Lrif1, Isca1, Emc2, Or2k2, Rai2, Colec11, Ncr1, Pcdha10, Kplce, OR5F1, Slc4a10, Taldo1, Pcdha1, Spats2, Csta1, Or51f2, CCDC169-SOHLH2, Or6c76, Mapk10, Gdnf, Ddx11, Pcdhga5,
Rnf148, VN1R4, KRTAP13-3, Prim2, Sorbs2, Olfm4, Epyc, Or4k15, Gad1, Saxo5, Zkscan1, A1bg, Kif27, Ets1, Itgad, Tigd2, Or6k3, Pcdha3, Dock8, Nlrp1a, Mpg, Ubd, Apmap, Dop1a, Or2t1,
Or1n1, Angptl3, Zfp474, Otud7b, UGT1A3, Fmo4, Tex48, B4galt4, Agbl4, Neil3, ZNF831, Zcchc12, Gnat3, Pcdhga3, Rnaseh1, Tex9, Gba1, Asb17, Ppy, Tfec, Dctd, Hbs1l, Or10j5, Klhl41, Cpne9,
Alkbh8, Crim1, ZNF34, Atp8b3, Arid5a, MAGED4, Gabrr2, E4f1, Pigu, Trpv1, Impdh2, Cd28, OR13F1, Cacna1a, Ovch2, Epc1, Cfhr1, Bloc1s3, Bpifa3, LPA, CYP4F8, Cdc5l, KRTAP4-5, ZNF780A, Ucma,
Ift70b, Mrpl41, Cfap74, Rbbp5, Bclaf3, Brinp3, B4galnt1, Agmo, Ap2s1, Adat2, Ndufa2, Or13c3, OR4A16, Stmn2, Mybpc1, Or6k2, Mga, Ddit4l, Itgbl1, Psmb2, Impact, Grik5, Trip4, Eif1ax, Cstf2t,
Gstm1, Or9g4, Prr5, Smim31, Hoxc11, Pcdha5, Or11h4, Grxcr2, Rlig1, Socs6, Pex16, Ms4a5, Tango6, OR1A2, Blcap, Tyw3, Tlr8, Or4d6, Raet1e, Mre11a, Pabir3, Krt222, Timm10, LY6S, Cxadr,
Traf6, Lnp1, Btf3l4, Otub2, Glp2r, OR4C46, Hif1an, Cept1, Aard, Rplp1, Adam29, Palb2, Or2v2, S100a9, Prpf8, Cpxcr1, Bnip2, Or6c2, Faim, Pnkp, Rrm2, Ap4s1, Gzmk, Ranbp2, Tram1l1,
Tmprss15, Sptlc3, Prpsap2, Serpinb13, OR8G3, Lsm14a, Elmod2, Fam111a, Emd, ZNF510, Txnrd3, Rxfp1, Mrpl3, Stx16, Gpa33, Ap1g1, Msrb2, Spink5, Or2y1, Mrpl11, Ccdc192, Rgs20, Myl10, Mmp13, Kif14,
Ndp, Gapdh, Ramac, Sh2d1a, Cyb5a, Prps1l1, Cdkn3, Hsh2d, Gca, Lypd3, OR8G5, Krtap4-1, OR7G3, OR10AG1, Zfp775, Klrk1, Fdcsp, Or8k3, Cpne4, Sytl5, Kifc1, Hoxb7, Sec22b, Hbq1a, Or6n2,
Fhl2, Rptor, Wtap, Ppargc1a, Kitl, OR2J2, Gnao1, Sptssb, SLCO6A1, Cmtm3, Pxylp1, OR2L8, Atp10b, Spmip1, Tex15, Nlrp9b, Rabif, Col27a1, Pcdhga2, OR5T2, Il17f, Dym, Osbpl1a, Cavin4, OR13C8,
Stat4, Ifi44, Fpr2, Rpsa, 2510039O18Rik, LOC107987479, Krt28, Or8d1, Ccr5, Ccdc201, Fbxl15, Taf1b, Nlrp4e, Olig2, Vwa5a, Lgals3, Depdc1a, Ugt2a2, Sult2a1, Scml2, Adgrf5, Mtmr14, Ubash3b, Sltm, Or51l1,
OR52E6, Creb3l4, Gbp4, Tirap, Tet1, Klrc1, Bloc1s6, Mstn, Raver2, OR5K2, Or6f1, Crisp1, Phf11, Zik1, OR9H1, Cldn20, Perm1, Pmel, Or8u3, TAS2R13, Or10w1, Or2d2, Atp1b4, Jpt2, Gipc1,
Pcdhgb7, Cox11, Lmod3, OR7A17, Myt1l, Or1j4, Tbc1d20, Arb2a, Add3, Or4c11, Il36rn, Vps72, Slc30a8, Or8i2, Ccr1, Ola1, Gbe1, Rergl, Pfdn4, Dnah12, Frmd7, Nt5e, LILRB5, Bbs7, Clec1b,
Rptn, Fshr, Fcrl1, Rora, DEFB105B, Lama4, Klk6, Or52e2, Trim42, Anxa10, Dmtf1, Lce1m, Fam222b, Sirpb1a, Pcdhb6, Gja5, Gng4, SERPINA3, Fer1l6, Psmd6, Krtap15-1, Cpa6, Aldob, Or9i1, Or52n2,
Trim25, Nat8, Or6a2, Or2ag2, Trdn, OR8K5, Myom2, Scgn, Slc38a1, Tcerg1, Slc22a6, Kynu, Retn, Csrp1, Ndst4, Aspa, Tktl2, Zcwpw2, Cd5l, Or6c1, Oas1b, SGO2, Adam20, Il36a, Gal3st3,
Ca1, Lpar6, H2ac4, Teddm1a, Rpl35, Gbp6, Taar5, Irgm1, Bche, Ube2v2, Evi2b, DEFB132, Tysnd1, Cd200r1, H2bc13, Selenoo, Nup43, Krt34, Adcyap1, Jrkl, SSX4B, Ipo7, Rgs9bp, Hspa14, Sh2d1b1,
Or52n5, Slc35f6, Cetn3, Otol1, Nyap2, Cd1d1, Repin1, Abcb1b, Slc25a48, Klk1, Cd55, Gadd45gip1, Prdx4, INS, Elapor2, Rad21l, Itih2, Fgb, Pik3c2g, Micu3, Ablim1, Gp2, Acot9, Pcdhgb4, Wiz,
Smpx, CCL23, Hs3st1, Ecm2, Sh3bgrl, Ttc32, Sdcbp, Sycp3, Slc14a2, Cwf19l1, Kif18b, Ccdc169, Aurkb, KRTAP10-11, Slc6a15, Mpeg1, RBMY1D, Or52j3, Dcstamp, Ttc23, Uxt, Desi2, Tmem106a, CLEC4C, ZNF845,
Csnk1a1, Nras, Dync1i2, Dcun1d1, Smim8, Dnajc27, Lancl2, Apbb1ip, Or56b2, H2al3, Or5b3, Or8a1, Atosa, Pcdha9, Auh, Maip1, Stap1, Tax1bp1, OR2AJ1, Or2l13, Psme2, Tpgs1, Or5v1, FPGT-TNNI3K, Pmch,
Pwp1, Lrrc63, Or2a12, OR2T5, Or5d16, Bmp2, Faf1, Cadps2, Or8j3, Atp6v0a1, KRTAP13-2, PPP1R2B, Or4f17, Mtg2, Vhl, Plcxd2, Cd36, Prkrip1, Pcnx4, Tex26, Mtdh, OR10H2, Sgf29, Trim5, Gmnc,
Meltf, Ros1, OR9G9, Prex2, Or11g2, Or5m11, Ccdc80, OR5A2, Ctxnd2, Ddx1, Scn7a, Dhrs7b, Gcg, Or4a47, Ppp4r3c1, OR2AK2, SCGB2A1, Pcdhb4, Or51e1, Tctn2, DEFB110, Ptpn22, Bcl2a1a, Lrrtm4, Pam16,
Gbp2, Cask, Asic5, Sh3d19, Dna2, Or10ad1, Pcdhb2, Cul1, Or5i1, Or4e2, Spink6, Mmp12, Uqcrc1, Fam110c, Mmp8, Atp6v1h, Prpf6, Arid3b, Txnl1, Nes, Serpina6, Rhog, CCL21, Magea10, Leap2,
Ankrd66, Il13ra2, Agfg1, Usp33, Hint3, Tex47, Mmadhc, Or5d3, Mrgprx1, Lpin2, Or5b21, Prlr, Tmem243, Gk2, Trappc6a, Mcfd2, Srsf1, Pcdha4, Cyb5r1, Gzmb, Clta, Pcdhb12, Or2h1, Cdrt4, TAS2R10,
Akap13, CTAGE9, Cyp7a1, TGIF2LY, Slc6a13, Pmvk, Glyat, Akirin2, Eps8, Dsg4, Or4c15, OR10K1, Ldhal6b, Lrtm3, Ndufs7, Art4, Rbp4, Scn4a, Pcdha11, OR7D4, Zfp217, Rbis, Klrb1, Gpr85, Or4s2,
Spop, Ffar2, Alms1, OR5K4, ZNF839, Stxbp4, Commd5, ZNF397, Cops5, Mfap3l, Or51a7, Mrpl30, Gpr17, OR2A4, Or2d3, Nr1h4, Ostm1, Csrnp3, Cdk4, Or5k3, Fezf2, Mynn, Cabs1, Tyrp1, Apof,
Abca8b, Gngt1, Hmgcll1, Slc28a2, Snd1, Or5d18, Nup35, Lipk, Arl6ip5, Gpr21, OR12D3, OR8H3, Cfap52, Ear3, Or14j1, Or11h7, Rdh16, OR2A1, Dnaaf3, Or51b6, Ifna7, SPATA31F1, Ddi1, SERPINA1, Phgdh,
Mrpl36, Rcan2, Sycp2, OR5H15, Fam216b, Or51i1, Arhgef26, H2ab2, Or4a15, Cela3a, Large2, Msantd7, Pcdhac1, Myh15, Chrne, Marchf1, Ift88, Atp6v1b2, Ppp1r37, Brca2, Trat1, Or10p1, Tmem81, Smim30, Or5m8,
Senp8, Fbxw2, Uroc1, Zfp365, ACSM2B, Syvn1, H4C15, CYP2A7, Havcr1, Or5m9, Saxo1, Lrch3, Ppp1r9a, Pot1a, Pvrig, Eif4a2, Ugt2a3, Serpini2, Pfdn6, Psma6, Slc25a19, Vxn, Agk, Mettl15, OR56B4,
Or4k2, Nutf2, Or1q1, Tunar, Ermard, TAS2R4, Kcnh6, Csnk1g1, Ndufs6, Tenm2, Lmntd1, Ppbp, Slfn14, Cnep1r1, OR5W2, Iqcf1, Stk26, Dip2c, Cpa4, Hrob, Gpr33, Fmo3, TCP10L, Ddx59, Iqcj,
Tefm, Zfp655, Gpr183, Kif4-ps, MS4A6A, Nckap1l, Plag1, Oma1, Syt12, Fgd1, Dapk2, Snrpn, Or6c6, Ythdc2, Fsd1, Kdm5d, Tex13d, Filip1l, Slc7a13, Prim1, Or5ap2, Or6n1, Ifnk, Eppin, Or6c68,
Arsk, Prr32, SLFN11, OR8U1, Zcchc7, Nup210l, Lipt2, Or4c12, LOC112694756, Rab29, SPINK9, CLCA4, Adipor1, Krtap3-3, Pcdhb5, Becn2, Ivd, Mettl4, Fam161b, Fam81b, Pzp2, Rfx1, Fam220a, Selenom, Lzts2,
CLDN34, Mtnr1a, Sncaip, Or4e1, Lrrc2, Cnbd1, Pnkd, Derl1, Akr1b10, Tmem192, OR7G2, Pigk, Or2a5, TAAR8, Metap1d, Ppp1r21, Ddo, Kank3, Cstf3, ZNF233, ATP5MGL, Prss2, Sdhd, Ces1g, Kcnk13,
Pik3c2b, TNFRSF10D, Stk24, Ghitm, Dusp19, Pdhx, Brip1, Asb12, Or3a1, Ang, Ccdc54, Acd, Ctla4, Arhgef12, Fbxo21, Bmp5, Syngap1, DEFB116, Hook1
